positive regulation of nucleocytoplasmic transport
Sus scrofa, Gene Ontology annotations

Any process that activates or increases the frequency, rate or extent of the directed movement of substances between the nucleus and the cytoplasm.

Identifier: GO:0046824
Synonyms: up regulation of nucleocytoplasmic transport; up-regulation of nucleocytoplasmic transport; upregulation of nucleocytoplasmic transport
Parent terms: is a positive regulation of intracellular transport; is a regulation of nucleocytoplasmic transport
Regulates: positively regulates nucleocytoplasmic transport
Child terms with annotated genes: positive regulation of protein import into nucleus (22); positive regulation of protein export from nucleus (9); positive regulation of RNA export from nucleus (2)
Aspect: biological process
Evidence codes: IEA electronic annotation

Genes annotated directly (2):
- TPR (translocated promoter region, nuclear basket protein): involved in, IEA
- NEDD4 (NEDD4 E3 ubiquitin protein ligase): involved in, IEA

Further genes annotated to more specific terms (32):
BAG3, CDH1, CHP2, DHX9, DMAP1, EMD, EP300, FAM170A, GAS6, HCLS1, HDAC3, HYAL2, IPO5, JUP, LEP, MAVS, MLLT6, NRDE2, PIK3R1, PIK3R2, PRP4K, PTPN22, RAN, RAPGEF3, SIRT6,
TARDBP, TGFB1, TRIM28, UBR5, XPO4, ZDHHC18, ZPR1
